Pathway: SCF-beta-TrCP mediated degradation of Emi1
Species: Rattus norvegicus
Database: Reactome, Enrichment Map gene sets
Identifier: 10184743
Note: members projected from human orthologs

Genes (42):
- Adrm1 (ADRM1 26S proteasome ubiquitin receptor)
- Btrc (beta-transducin repeat containing E3 ubiquitin protein ligase)
- Cdc20 (cell division cycle 20)
- Cul1 (cullin 1)
- Fbxo5 (F-box protein 5)
- Fzr1 (fizzy and cell division cycle 20 related 1)
- Psma1 (proteasome 20S subunit alpha 1)
- Psma2 (proteasome 20S subunit alpha 2)
- Psma3 (proteasome 20S subunit alpha 3)
- Psma4 (proteasome 20S subunit alpha 4)
- Psma5 (proteasome 20S subunit alpha 5)
- Psma6 (proteasome 20S subunit alpha 6)
- Psma7 (proteasome 20S subunit alpha 7)
- Psmb1 (proteasome 20S subunit beta 1)
- Psmb2 (proteasome 20S subunit beta 2)
- Psmb3 (proteasome 20S subunit beta 3)
- Psmb4 (proteasome 20S subunit beta 4)
- Psmb5 (proteasome 20S subunit beta 5)
- Psmb6 (proteasome 20S subunit beta 6)
- Psmb6l1 (proteasome 20S subunit beta 6 like 1)
- Psmb7 (proteasome 20S subunit beta 7)
- Psmc1 (proteasome 26S subunit, ATPase 1)
- Psmc2 (proteasome 26S subunit, ATPase 2)
- Psmc3 (proteasome 26S subunit, ATPase 3)
- Psmc4 (proteasome 26S subunit, ATPase 4)
- Psmc5 (proteasome 26S subunit, ATPase 5)
- Psmc6 (proteasome 26S subunit, ATPase 6)
- Psmd1 (proteasome 26S subunit, non-ATPase 1)
- Psmd11 (proteasome 26S subunit, non-ATPase 11)
- Psmd12 (proteasome 26S subunit, non-ATPase 12)
- Psmd13 (proteasome 26S subunit, non-ATPase 13)
- Psmd14 (proteasome 26S subunit, non-ATPase 14)
- Psmd2 (proteasome 26S subunit ubiquitin receptor, non-ATPase 2)
- Psmd3 (proteasome 26S subunit, non-ATPase 3)
- Psmd6 (proteasome 26S subunit, non-ATPase 6)
- Psmd7 (proteasome 26S subunit, non-ATPase 7)
- Psmd8 (proteasome 26S subunit, non-ATPase 8)
- Rps27a (ribosomal protein S27a)
- Skp1 (S-phase kinase-associated protein 1)
- Ubb (ubiquitin B)
- Ubbl1 (ubiquitin B like 1)
- Ubc (ubiquitin C)
